ZBTB24 (zinc finger and BTB domain containing 24)
Homo sapiens, ChEA3 tissue library, breast

Content: genes co-expressed with the factor in samples of this tissue

Co-expressed genes (300):
MGA BCLAF1 MCM9 ELK4 CEP350 MAP3K2 ALMS1 ICE1 ZNF510 CEP192 CDC40 LATS1 BIRC6 SCAF8 XPO4 ANAPC1 RBM12B HAPSTR1 RANBP2 ATAD2B ZNF507 PRR14L RLIM ERCC6L2 SP3
NUP50 ZNF280C ZBED6 BRCA2 ZNF148 FUBP1 SMCHD1 ZNF460 USP34 DDX6 RNGTT OTULIN ZNF286A ATR PPAT CBX5 NSD1 RBAK ZNF451 ARL5A ZNF267 ZNF644 ZZZ3 SYNCRIP PTBP3
LRRC58 HELZ CCNT1 EML4 DYRK2 RIF1 KLHL11 ARID2 ZNF484 TOPBP1 RNF169 SYDE2 PDS5A ZNF845 MAP3K7 INO80D CREB1 USP37 ZBTB35 ZNF254 ZNF260 ZBTB39 ZFX HIVEP1 CLOCK
ZNF14 SBNO1 DYRK1A DICER1 ZNF398 ZDHHC20 MDN1 THADA ZBTB6 ZNF730 ZBTB33 RO60 NAA25 AGO2 VCPIP1 PHF3 SENP6 RBM27 RANBP17 USF3 MED13 SOCS4 WAPL RBM12 MIB1
ZNF12 SETX ASH1L STARD7 EPC2 GEN1 KDM6A PTPN4 DDX20 ZNF678 NCBP1 ATXN7 ZNF623 HBS1L USP3 APC ZNF624 GAPVD1 MATR3 ZMYM4 TTF2 RMP64 ZNF525 SPAST USP45
LIN54 ZNF184 NBN ZNF252P STX17 TET1 KPNA4 PPP4R2 POLQ MSH6 PAPOLA TET2 OSBPL11 ASCC3 CAND1 SMG1 PUS7 TASOR2 VMA21 UBR3 ATMIN ZFP1 AC092881.1 ZNF627 MPHOSPH9
ZMYM2 PIK3C2A SENP1 OXNAD1 BAG5 MTPAP AKAP11 QSER1 STAG1 ZBTB37 PPP1R15B HECTD1 RP11-15H20.8 SIX4 TMED8 WDR43 KIAA1958 GTF3C4 PHLPP2 REPS1 ZC3H11A TAF4B CHD8 PEX13 TOP2B
ANKRD18EP MED23 BTBD7 ASXL2 USP6NL AMD1 RBM15 ZNF695 REV3L RLF UBR5 ZBTB1 ARL5B CEP78 POMK BAZ1A ZFP62 TULP4 THUMPD3 RALGAPA1 CHML BLTP3B BLM PTAR1 AQR
HEATR1 CMTR2 ZNF93 FANCM MTMR7 NIN TEX10 ZBTB41 TMEM184C DMXL2 ZNF407 PDS5B TRIP12 PPP6R3 USP9X PRKDC MKLN1 DNAJB14 ZNF180 POGK SPICE1 ZNF146 DGKH STRBP SPOPL
DNA2 ZNF564 ANKRD61 MIER3 UBN2 PSMD10P1 SPIN1 ATP11C GSK3B GTF3C3 ZNF518A BRWD1 G3BP1 CBLL1 CTD-2339M3.1 PALB2 STYX DDI2 MSL2 ZNF708 H1-3 DDX18 PHC3 ASB7 DNAJC13
CNOT1 HELLS NUP153 C2orf69 SP1 CCSER1 EPS15 ZBTB2 DMXL1 OTUD6B CCNT2 H3C11 SIKE1 POLR1B CCDC117 TRAF6 TLK2 RC3H2 LTN1 CHD1 SOS1 SUV39H2 PMS2 KDM5B RP11-598P20.3
NAA15 YES1 EXOC8 SRFBP1 XRN1 NUCKS1 CCNJ VPS13A BTAF1 FBXL4 IDE GMPS NRAS CASP8AP2 SCAF11 STRN GDAP2 HNRNPLL DOP1A UBXN2B ATG2B ARHGAP12 ZNF572 MAP4K3 AGFG1
